Organism: Mus musculus
Source: MSigDB 2026.2.Mm, Mammalian Phenotype Ontology

Members (16):
- Amer1 (APC membrane recruitment 1)
- Ccn3 (cellular communication network factor 3)
- Col18a1 (collagen, type XVIII, alpha 1)
- Cxxc5 (CXXC finger 5)
- Dnah5 (dynein, axonemal, heavy chain 5)
- Fbn1 (fibrillin 1)
- Gldc (glycine decarboxylase)
- Gli3 (GLI-Kruppel family member GLI3)
- Hydin (HYDIN, axonemal central pair apparatus protein)
- Jam3 (junction adhesion molecule 3)
- Kptn (kaptin)
- L1cam (L1 cell adhesion molecule)
- Plcb1 (phospholipase C, beta 1)
- Rsph9 (radial spoke head 9 homolog (Chlamydomonas))
- Slx4 (SLX4 structure-specific endonuclease subunit)
- Stra6 (stimulated by retinoic acid gene 6)

Gene set: MP_ENLARGED_CRANIUM
increased size of the cranium
Exact source: MP:0000439
